microRNA set: Medulla oblongata
Species: Rattus norvegicus
Database: miEAA, Published expressed tissue mature

microRNAs (278):
rno-let-7c-5p, rno-miR-873-5p, rno-miR-100-5p, rno-miR-212-3p, rno-miR-17-5p, rno-miR-99a-5p, rno-miR-202-3p, rno-miR-488-3p, rno-miR-154-3p, rno-miR-19b-3p, rno-miR-1224, rno-miR-125a-5p, rno-miR-219a-2-3p, rno-miR-362-3p, rno-miR-142-3p, rno-miR-341, rno-miR-352, rno-miR-667-3p, rno-miR-34b-5p, rno-let-7b, rno-miR-154-5p, rno-miR-96-5p, rno-miR-103-3p, rno-miR-770-3p, rno-miR-299a-5p,
rno-miR-325-3p, rno-miR-183-5p, rno-miR-133a-3p, rno-miR-3559-5p, rno-miR-130a-3p, rno-miR-7b, rno-miR-29c-3p, rno-miR-598-3p, rno-miR-434-5p, rno-miR-383-5p, rno-miR-30a-5p, rno-miR-382-3p, rno-miR-384-5p, rno-miR-490-5p, rno-miR-145-5p, rno-miR-450a-5p, rno-miR-324-3p, rno-let-7e, rno-miR-532-5p, rno-miR-126a-3p, rno-let-7b-3p, rno-miR-138-5p, rno-miR-378a-5p, rno-miR-30e-3p, rno-miR-300-3p,
rno-miR-181a-5p, rno-miR-411-3p, rno-miR-3588, rno-miR-664-2-5p, rno-miR-125b-5p, rno-miR-22-5p, rno-miR-23a-3p, rno-miR-101a-3p, rno-miR-346, rno-miR-448-5p, rno-miR-24-2-5p, rno-let-7d, rno-miR-500-3p, rno-miR-344b-5p, rno-miR-328a-3p, rno-miR-331-3p, rno-miR-376b-5p, rno-miR-92b-3p, rno-miR-551b-3p, rno-miR-433-5p, rno-miR-221-3p, rno-miR-451-5p, rno-miR-369-5p, rno-miR-290, rno-miR-29a-3p,
rno-miR-326-3p, rno-miR-135b-5p, rno-miR-218a-5p, rno-miR-592, rno-miR-9a-5p, rno-miR-541-5p, rno-miR-190a-5p, rno-miR-1188-3p, rno-miR-99b-5p, rno-miR-194-5p, rno-miR-25-3p, rno-miR-344a-3p, rno-miR-494-3p, rno-miR-376b-3p, rno-let-7c-1-3p, rno-miR-652-3p, rno-miR-382-5p, rno-miR-21-5p, rno-miR-193a-3p, rno-miR-296-5p, rno-let-7a-1-3p, rno-miR-329-3p, rno-miR-199a-3p, rno-miR-125a-3p, rno-miR-672-5p,
rno-miR-342-3p, rno-miR-140-3p, rno-miR-1949, rno-miR-181d-5p, rno-miR-702-3p, rno-miR-380-3p, rno-miR-7a-5p, rno-miR-106b-5p, rno-miR-409a-5p, rno-miR-30a-3p, rno-miR-423-5p, rno-miR-140-5p, rno-miR-340-5p, rno-miR-34c-5p, rno-miR-34a-3p, rno-miR-10b-5p, rno-miR-3549, rno-miR-369-3p, rno-miR-210-3p, rno-miR-350, rno-miR-129-5p, rno-miR-150-5p, rno-miR-192-5p, rno-miR-320-3p, rno-miR-3584-5p,
rno-miR-139-3p, rno-let-7i, rno-miR-185-5p, rno-miR-2985, rno-miR-93-5p, rno-miR-484, rno-miR-3573-3p, rno-miR-490-3p, rno-miR-322-5p, rno-miR-20a-5p, rno-miR-133b-3p, rno-miR-30b-5p, rno-miR-28-5p, rno-miR-135a-5p, rno-miR-483-3p, rno-miR-22-3p, rno-miR-7a-1-3p, rno-miR-324-5p, rno-miR-126a-5p, rno-miR-466b-5p, rno-miR-301a-3p, rno-miR-496-3p, rno-miR-425-5p, rno-miR-26b-5p, rno-miR-124-3p,
rno-miR-19a-3p, rno-miR-410-3p, rno-miR-151-5p, rno-miR-330-3p, rno-miR-466b-3p, rno-miR-30d-5p, rno-miR-20b-5p, rno-miR-652-5p, rno-miR-758-3p, rno-miR-338-3p, rno-miR-148b-3p, rno-miR-16-5p, rno-miR-434-3p, rno-miR-136-3p, rno-miR-328a-5p, rno-let-7f-5p, rno-miR-370-3p, rno-miR-298-5p, rno-miR-24-3p, rno-miR-505-5p, rno-miR-27b-3p, rno-miR-92a-3p, rno-miR-342-5p, rno-miR-337-5p, rno-miR-152-3p,
rno-miR-30c-2-3p, rno-miR-376c-3p, rno-let-7d-3p, rno-miR-134-5p, rno-miR-872-5p, rno-miR-1249, rno-miR-764-5p, rno-miR-664-3p, rno-miR-181c-5p, rno-miR-325-5p, rno-miR-129-2-3p, rno-miR-340-3p, rno-miR-9a-3p, rno-miR-34a-5p, rno-miR-448-3p, rno-miR-376a-5p, rno-miR-409a-3p, rno-miR-128-3p, rno-miR-337-3p, rno-miR-487b-3p, rno-miR-33-5p, rno-miR-146b-5p, rno-miR-150-3p, rno-miR-674-3p, rno-miR-26a-5p,
rno-miR-379-5p, rno-miR-204-5p, rno-miR-181a-1-3p, rno-miR-345-5p, rno-miR-138-2-3p, rno-miR-127-5p, rno-miR-195-5p, rno-miR-431, rno-miR-379-3p, rno-miR-99a-3p, rno-miR-29a-5p, rno-miR-214-3p, rno-miR-30b-3p, rno-miR-132-3p, rno-miR-411-5p, rno-miR-31a-5p, rno-miR-15b-5p, rno-miR-539-5p, rno-miR-139-5p, rno-miR-199a-5p, rno-miR-27a-3p, rno-miR-330-5p, rno-miR-186-5p, rno-miR-582-5p, rno-miR-466b-2-3p,
rno-miR-136-5p, rno-miR-124-5p, rno-miR-219a-5p, rno-miR-376a-3p, rno-miR-129-1-3p, rno-miR-335, rno-miR-153-3p, rno-miR-222-3p, rno-miR-127-3p, rno-miR-485-5p, rno-miR-582-3p, rno-miR-421-3p, rno-miR-10a-5p, rno-miR-483-5p, rno-miR-381-3p, rno-miR-532-3p, rno-miR-98-5p, rno-miR-1-3p, rno-miR-29b-3p, rno-miR-191a-3p, rno-miR-23b-3p, rno-miR-101b-3p, rno-miR-433-3p, rno-miR-223-3p, rno-miR-30e-5p,
rno-miR-378a-3p, rno-miR-107-3p, rno-miR-497-5p, rno-miR-455-3p, rno-miR-499-5p, rno-miR-30c-5p, rno-let-7a-5p, rno-miR-146a-5p, rno-miR-323-3p, rno-miR-181b-5p, rno-miR-505-3p, rno-miR-543-3p, rno-miR-495, rno-miR-760-3p, rno-miR-542-5p, rno-miR-384-3p, rno-miR-874-3p, rno-miR-300-5p, rno-miR-3085, rno-miR-3544, rno-miR-29c-5p, rno-miR-361-5p, rno-miR-338-5p, rno-miR-542-3p, rno-miR-322-3p,
rno-miR-137-3p, rno-miR-143-3p, rno-miR-365-3p
